Term: dermatomyositis
Species: Homo sapiens
Database: DISEASES (Jensen lab), experiments channel; confidence from 1 to 5
Description: A myositis that results in inflammation located in muscle or located in skin where a skin rash is often seen prior to the onset of muscle weakness. The disease may result from either a viral infection or an autoimmune reaction.
Identifier: DOID:10223
Synonyms: dermatopolymyositis; polymyositis-dermatomyositis; polymyositis with skin involvement
Parent terms: is a polymyositis; is a skin disease; is a connective tissue disease
Child terms with annotated genes: childhood type dermatomyositis (4)

Genes annotated directly: confidence 1, TIGA (8):
BRD2, COL11A2, HLA-DOA, HLA-DPA1, HLA-DPB1, HLA-DRB5, LRRC18, WDFY4

Further genes annotated to more specific terms (3):
- BTNL2 (butyrophilin like 2)
- HLA-DRA (major histocompatibility complex, class II, DR alpha)
- TSBP1 (testis expressed basic protein 1)
